Relations of Homo sapiens KLHDC8B in MSigDB transcription factor motif sets, through Pathway Commons

KLHDC8B has its expression controlled by GATA4; LMO2; MEF2A; NF1; SP1; TBP.